Gene set: Lu-135
Species: Homo sapiens
Database: Enrichr library DepMap CRISPR GeneDependency CellLines 2023
Set type: genes whose CRISPR knockout reduces the fitness of a cancer cell line
Resource: https://depmap.org/

Genes (212):
AARS2, ABHD17A, ADSS2, AGAP9, AIFM1, AK2, ALAS1, ANAPC13, AQP12B, AQP7, ATIC, ATP5MG, ATXN10, BET1, BTAF1, C18ORF21, C9orf78, CAB39, CAND1, CCDC12, CCDC144A, CCDC51, CCNE2, CCNF, CCP110,
CDC42SE1, CDIN1, CDS2, CEP55, CHD8, CHTF8, CIRSR, CLVS1, CMIP, CNN2, CNTROB, COA3, COA5, COXFA4, CRYGD, CTAGE9, CTC1, CUL2, CWC25, CYP2A13, DHX30, DHX35, DICER1, DLST, DMRTA2,
DMRTB1, DNAJC19, DNLZ, DPY19L2, DPY30, EIF5AL1, EIF5B, ENPP7, ERCC6L, ESCO2, EXOC8, FAM50A, FARS2, FOXM1, FPGS, FURIN, GART, GFM1, GGTLC1, GJA3, GMNN, GOLGA6D, GOLGA8N, GOLGA8R, GOLT1B,
H2BC3, HNRNPA1, HNRNPA1L2, HSP90AA1, IDH3A, IMMT, IMPDH1, INPP4A, INSM1, INTS13, INTS14, INTS15, IPPK, JAZF1, KIF14, KRT33A, KRTAP10-9, KRTAP5-1, KRTAP5-3, KRTAP9-6, LCE1B, LDB1, LGALS9, LRRC37A2, MBTD1,
MBTPS2, MCMBP, MED7, MIMS1, MIX23, MRE11, MRPL12, MRPL16, MRPL22, MRPL24, MRPL28, MRPL3, MRPL46, MRPL48, MRPL50, MRPL51, MRPL54, MRPS17, MRPS18B, MRPS2, MRPS25, MRPS26, MRPS27, MRPS31, MRPS33,
MRPS35, MRPS6, MTHFD1, NACA2, NAMPT, NEUROD1, NFRKB, NFYA, NME2, NUTM2A, NXT1, OR1E2, OR4C46, ORC3, PCM1, PDCD6IP, PDCL3, PFAS, PLA2G12A, POLR1G, POM121, POT1, POTEF, PRAMEF20, PRORP,
PRPF39, PSTK, PTBP1, QRSL1, RANBP1, RASA4, RBIS, RCOR1, REXO2, RGPD4, RIF1, RNF40, SCAF4, SCNM1, SDHA, SDHB, SEPHS2, SFTA2, SHISAL2A, SINHCAF, SLC2A1, SLC30A9, SLX9, SMS, SPATA31A7,
SSBP3, STN1, SVBP, TAF13, TAF1D, TDP2, TEAD1, TEFM, THAP5, THRAP3, TIMM17A, TIMM8A, TRIM28, TRMT10C, TSC2, TSPYL5, TTC5, TXNRD1, UBA5, UBB, UBE2S, UBE2V1, UFC1, UFL1, UFM1,
UQCRQ, USP14, VPS52, VPS54, YEATS2, YME1L1, YTHDF2, ZNF273, ZNF468, ZNF479, ZNF593, ZNF91
